TG(20:3n6/20:5(5Z,8Z,11Z,14Z,17Z)/18:3(9Z,12Z,15Z))
Homo sapiens, Harmonizome dataset HMDB Metabolites of Enzymes

Link: http://www.hmdb.ca/metabolites/HMDB53970
Set type: metabolite
Association: protein-metabolite associations by manual literature curation
Measurement: association by literature curation

Genes (34):
- MOGAT3 (monoacylglycerol O-acyltransferase 3)
- MOGAT2 (monoacylglycerol O-acyltransferase 2)
- PNPLA4 (patatin like domain 4, phospholipase and triacylglycerol lipase)
- MGLL (monoglyceride lipase)
- APOE (apolipoprotein E)
- CEL (carboxyl ester lipase)
- LIPA (lipase A, lysosomal acid type)
- PNLIPRP2 (pancreatic lipase related protein 2 (gene/pseudogene))
- LPL (lipoprotein lipase)
- LIPF (lipase F, gastric type)
- CD36 (CD36 molecule (CD36 blood group))
- PNLIP (pancreatic lipase)
- CPT1B (carnitine palmitoyltransferase 1B)
- MOGAT1 (monoacylglycerol O-acyltransferase 1)
- DGAT1 (diacylglycerol O-acyltransferase 1)
- APOA5 (apolipoprotein A5)
- PNLIPRP1 (pancreatic lipase related protein 1)
- APOC3 (apolipoprotein C3)
- LIPE (lipase E, hormone sensitive type)
- DGAT2 (diacylglycerol O-acyltransferase 2)
- APOB (apolipoprotein B)
- APOA1 (apolipoprotein A1)
- CETP (cholesteryl ester transfer protein)
- CPT2 (carnitine palmitoyltransferase 2)
- SLC27A1 (solute carrier family 27 member 1)
- PNPLA3 (patatin like domain 3, 1-acylglycerol-3-phosphate O-acyltransferase)
- PLB1 (phospholipase B1)
- P4HB (prolyl 4-hydroxylase subunit beta)
- MTTP (microsomal triglyceride transfer protein)
- CPT1A (carnitine palmitoyltransferase 1A)
- APOA4 (apolipoprotein A4)
- LIPG (lipase G, endothelial type)
- CES1 (carboxylesterase 1)
- LIPC (lipase C, hepatic type)
